Organism: Candida albicans SC5314
Source: Gene Ontology annotations
Aspect: molecular function
Evidence codes: IBA biological aspect of ancestor; IEA electronic annotation

Genes annotated directly (1):
- UBC9: enables, IEA; IBA

GO term: SUMO conjugating enzyme activity
Isoenergetic transfer of SUMO from one protein to another via the reaction X-SUMO + Y = Y-SUMO + X, where both the X-SUMO and Y-SUMO linkages are thioester bonds between the C-terminal amino acid of SUMO and a sulfhydryl side group of a cysteine residue.
Identifier: GO:0061656
Parent terms: is a SUMO transferase activity; is a ubiquitin-like protein conjugating enzyme activity
